Set: cell cortex
Species: Homo sapiens
Database: Harmonizome dataset COMPARTMENTS Curated Protein Localization Evidence Scores
Description: The region of a cell that lies just beneath the plasma membrane and often, but not always, contains a network of actin filaments and associated proteins. (Gene Ontology, GO_0005938)
Set type: cellular component
Association: protein-cellular component associations by integrating evidence from manual literature curation
Measurement: association by literature curation

Genes (188):
SNCA, CD302, ARFIP2, MYO9B, BIN2, FER, TRIP10, PTK2B, PAFAH1B1, MAEA, FBLIM1, MISP, ACTR2, RYR1, MYO7A, SPTBN2, DLG4, NUCLEOLIN, TSC1, EXOC1, GRM7, MYH10, RHOA, ANLN, ARF6,
MELK, CLASP1, CLASP2, FAM110C, SPTB, MYO1A, LANCL2, FLNB, C2CD5, SPTBN4, SPTBN5, NEDD9, TRPC4, STIM1, SPTAN1, MAPRE1, SLC4A1, FGF1, MYO5B, SPRR4, SPINK5, SPTA1, CYTIP, GIPC1, FMNL1,
EPB41, MYH9, LLGL1, FGFR2, SLC2A1, FNBP1, FLNA, GRK4, CORO1A, CNKSR1, GYPC, ASPH, GYS2, BSN, EPS8, DBNL, CTNNB1, FMN2, LASP1, TCHP, PCLO, AKT2, NSMF, MYO6, SCIN,
SPIRE1, SPIRE2, PKD2, EPB41L2, EXOC3L1, NEDD4, SPTBN1, ERMN, SELE, MYADM, PLEKHH2, CTTN, CAPN2, EZR, SEPTIN12, DIXDC1, DVL2, TRPV4, COBL, DVL3, PSEN2, AXIN2, PSEN1, AXIN1, DSTN,
DVL1, SEPTIN6, SEPTIN7, SEPTIN10, SEPTIN5, HMCN1, PRKCZ, GM2A, SEPTIN8, MED28, USP2, TMOD1, SEPTIN11, CFL1, SEPTIN3, SHROOM4, GCK, ITPR2, PRKD1, COL10A1, EXOC3L4, TLE6, MLPH, AGTRAP, ADD3,
EXOC3L2, SHROOM2, WASL, MYH2, SEPTIN2, SEPTIN1, OR2C1, CAV1, PLA2G4C, DMTN, ACTB, EXOC6B, NOS2, NDFIP1, CAPZB, ANXA2, CALD1, NLRP5, PSTPIP1, MARCKS, HAMP, ACTN4, MARK2, SCNN1A, FGG,
FGA, FGB, CAPZA3, CAPZA2, DRD4, PARD3, KDF1, KNCN, MYRIP, TRAF2, EXOC2, TPM4, TNFAIP2, OOEP, TCL1A, ARHGAP32, CCN2, EPB42, NF2, LAMC2, FABP1, PPP1R9A, PPP1R9B, CRIP2, PARD6A,
EXOC3, EXOC6, EXOC7, EXOC4, EXOC8, ANK1, MPP1, MAP2K2, MAP2K1, MYO1F, CAP1, PARD6B, SEPTIN14
